Organism: Homo sapiens
Source: miEAA, miRTarBase mature

microRNAs (41):
- hsa-miR-8052
- hsa-miR-1305
- hsa-miR-365b-5p
- hsa-miR-647
- hsa-miR-627-3p
- hsa-miR-5008-5p
- hsa-miR-8063
- hsa-miR-6759-3p
- hsa-miR-5680
- hsa-miR-335-3p
- hsa-miR-5695
- hsa-miR-6839-3p
- hsa-miR-3617-5p
- hsa-miR-3152-3p
- hsa-miR-335-5p
- hsa-miR-3199
- hsa-miR-409-3p
- hsa-miR-511-5p
- hsa-miR-607
- hsa-miR-6762-3p
- hsa-miR-365a-5p
- hsa-miR-629-5p
- hsa-miR-3926
- hsa-miR-320e
- hsa-miR-6089
- hsa-miR-4761-5p
- hsa-miR-4316
- hsa-miR-6830-3p
- hsa-miR-4307
- hsa-miR-519e-5p
- hsa-miR-515-5p
- hsa-miR-604
- hsa-miR-1294
- hsa-miR-519d-5p
- hsa-miR-4698
- hsa-miR-4506
- hsa-miR-10b-3p
- hsa-miR-4480
- hsa-miR-641
- hsa-miR-33a-3p
- hsa-miR-4477a

microRNA set: SGCD
